Factor: Duxbl1 (double homeobox B-like 1)
Organism: Mus musculus
Source: ChIP-Atlas target genes
Method: ChIP-seq peaks within 1 kb of the transcription start site, averaged over public experiments; at most 1,000 genes are listed

Genes ranked by mean peak score (998):
Alyreffm8, Alyreffm7, Alyreffm6, Alyreffm5, Dact3, Tdpoz9, Tdpoz1, Zscan4c, Zscan4f, Slx9, Abhd3, Zscan4b, Lmbr1l, Zscan4d, Znhit3, Eif3m, Zfp984, Ptges2, Ttc32, Ergic2, Topbp1, Rad1, Brix1, Pramel11, Pramel24,
Cdk9, Osbp, BB287469, Dux, Zfp268, Eif1ad6, Eif1ad7, Mrps15, Zc2hc1c, Acyp1, Ddx19b, Arhgap44, Smu1, Osr2, Cyp4f16, Denr, Trmt10b, Tmem19, Lpar1, Gosr2, Spopfm2, Usp17lb, Tcstv2b, Nup205, Igsf23,
Scgb3a2, Midn, Mrpl54, Ugt2b38, Mapkap1, Asmt, Sync, Uap1, Cdk12, Stk38, Lemd1, Mtln, Arhgef12, Zfp455, Il18rap, Sac3d1, Cep44, Msantd5f10, Msantd5f7, Msantd5f8, P2rx2, Lrcol1, Ubap1, Fam234b, Gm13057,
Gm13040, Crct1, Lamtor4, Elmo2, Ap2a2, Dnajb4, Hnrnpa1, Or13ae2, Zfp352, Abcg2, Alyreffm13, Alyreffm14, Alyreffm10, Alyreffm17, Alyreffm16, Gm21293, Alyreffm15, Eya3, Slc4a10, Sh2d3c, Trim25, Pheta1, Efr3a, Tgif1, Dhx30,
Usp17lc, Ppp1r15b, Uqcrq, Tm4sf19, Nmi, Phactr1, Hdac11, Gm13043, Haus4, Shisa5, Gse1, Itgb7, Adad1, Baat, Mcpt1, Prex2, Psap, Gzmd, Cds2, Glrb, Usp17ld, Prpf39, Radil, Eif2ak3, Tmprss11f,
Btbd7, Tcstv1a, Mis12, Derl2, H2ac19, H2ac18, Zfp217, Dctn6, Nol12, Msantd5f9, Ctnna1, Clp1, Rnd1, Mef2d, H3c1, H1f1, Spem3, H2ac25, Msantd5f1, Tdpoz8, Mical1, Srbd1, Or10j2, Gpkow, Tbc1d23,
Ccdc102a, Ppp5c, Zfp708, Tyw3, Kifc3, Cryz, Cdh17, Sspn, Plod1, Klhl41, Brms1, Zfp273, Dusp5, Tesmin, Dspp, Eif1ad8, Ccdc12, Sh3bp4, Banf2, Eif1ad4, Foxq1, Zfp945, Zfp37, Ccdc152, 2310057M21Rik,
Or4f4b, Zcchc3, Tcstv1b, Endou, 6820408C15Rik, Dbr1, Serpinb10, Xkrx, Cpd, Ugt1a6b, Lancl1, Krtap1-5, Dph2, Wdr36, Rdh11, Bdnf, Mrpl48, Cnbp, Tcirg1, Pkd2l2, Kcne2, Chchd2l2, Zfp40, Pramel31, Sord,
Pdlim3, Sec61b, Col3a1, Alg2, Cflar, Tcstv5a, AF067061, Ercc6, Pmaip1, Ypel1, Smc2, Gdnf, Pkig, Qrich1, Pdx1, Cyp4f37, Tmsb15l, Tmsb15b1, Cap1, Tspan13, Ube2t, Mknk2, Tspan12, Prkaa2, Smr3a,
Tspan18, Naalad2, Mbd4, Lrrc4c, Ift122, Casd1, Rasgef1b, Ubfd1, Syt17, Ears2, Rbm25, Prpf4b, Arhgef6, Bcl7b, Endov, Duxbl1, Sfr1, Pomgnt1, Shoc1, Tspo, Zcchc4, Tmsb15b2, Rad21, Hspa12b, Supt6,
Sdf2, Abi2, Zfp677, Slc37a2, Hydin, Zfp672, Hoxa1, Atxn7l1, Alyreffm9, Alyreffm4, Phf21b, Clasp2, Ccdc180, Wdr77, Sprr2a2, Sprr2a1, Atp5pb, Zfp69, Pramel20, Limch1, Sprr2a3, Nek11, Aste1, H2al3, Gpr137,
Gls, Bad, Ugt1a6a, Potefam1, Grk6, Ube3d, Gnaz, Il1f10, Lrrc59, Ccdc89, Rab28, Sfi1, Saxo5, Tmem33, Mrps17, Lrriq1, Paqr3, Cfap97, Lifr, Il7r, Gstp1, Trp53bp1, Podxl2, Kdm5b, Chmp5,
Bag1, Sdf2l1, Wdr4, Crem, Clec10a, Or4a70, Dctpp1, Pltp, AA623943, Zswim5, Ncf2, Traf7, Nmbr, Tcstv3, Tcp11l2, Pramel17, Laptm4a, Akr1b1, Sltm, Zmynd11, Pramel52-ps, Vma22, Nrde2, Matn2, Fcho2,
Apol7a, Cox10, 4930583I09Rik, Tsg101, Rab34, Ssh1, Ablim2, Pafah1b2, Tmem126b, Dnai3, Hikeshi, Trmt5, Slc38a6, Csrnp3, Per1, Atp6v1c1, Sag, Ubl3, Abhd2, Abra, Zfp943, Zfp942, Adss, Ankrd31, Inka2,
Myh9, Mc2r, Zfp512, Tmem92, Ccn4, Or4c120, Slpi, Acad11, Adipor2, Mup20, Msantd5f6, Slc35b4, Tpp2, Sh2d1b1, Cdk14, Slc22a26, N4bp1, Fcrlb, Myod1, Cwc25, Timp3, Sra1, Hspg2, Oasl1, Apool,
Borcs6, Utp11, Polr2a, Mphosph9, Mtrfr, Vmn1r13, Gm46430, Zfp706, Zfp93, Ggn, Vim, Fam170a, Hmbs, Tcstv2c, Stk25, Psmc3ip, Fam222b, Wrap53, Ttc4, Trp53, Adap2, Scamp2, Rps21, Ppig, Cnga1,
Pak2, Ecpas, Tpd52l1, Shroom3, Rag1, Abcf3, Tgtp2, Fbxl3, Stfa1, Phox2b, Atp1b3, Prpf40a, Pcdhga2, Rwdd2a, Pgm3, Ggta1, Creg2, Clec16a, Xpo7, Vps33b, Impa1, Bag4, Tmem255b, Ino80e, Hirip3,
Rbm4b, Arhgef25, Vgll1, Pdrg1, Guca1a, Ank3, Vmn2r36, Slc25a24, 1700066M21Rik, Morf4l2, Hnrnpf, 1110002E22Rik, C330018D20Rik, Kdm4b, Eif4a3l1, Vmn1r181, Kctd2, Fbxo43, Atp5pd, Pex11b, Mcpt9, Miso1, Or2t47, Arhgap10, Tti1,
Rprd1b, Cd53, Arhgap26, Ahctf1, Leng8, Or2av9, Kcnj1, Sorbs3, Pml, Micu2, H2-M3, Siglecl1, Ddr2, Cma2, Psme1, Pde1b, Rnf2, Ntaq1, Rcan2, Ccdc112, Tmem17, Rpl28, Psmc6, Pramel39-ps, Ensa,
Akap11, Galnt11, Zfp382, Or5w17, Atp5po, Rxrg, Dbx1, Cyp2j12, Skint2, Sh3bgrl2, Chordc1, Sgo2a, Prr15, E2f3, Ap3d1, Phldb2, Otogl, Or5t9, Ly6g2, Gdpd4, Fgf12, Synpo2, Rabgef1, Pnisr, Scamp1,
Tas2r108, Scoc, Gm12790, Virma, Fcgr1, Dgkz, Btg3, Spata31e2, Pdia5, G2e3, Cttn, Csn1s1, 4930453N24Rik, Tpgs2, Gm34066, AW554918, AB124611, Or4f14d, Lacc1, Ccdc122, Rasl11a, Or4n4b, Vmn1r16, Ttc5, Coq10b,
Pced1a, Mef2c, Dpysl3, Epb41l3, Zpld1, Sec14l1, Ccdc3, Slu7, Sfta2, Pramel48, Pramel57, Gper1, Fam107b, Elobl, Zfp991, Txlnb, Kctd9, Defb13, Cfap126, Cdca2, Zeb2, Hmgn3, Kmt5c, Cbx5, Ntm,
Adh7, Ifit1bl1, Rbm39, Snai3, H2-Q4, Eef1e1, Kif7, Top2a, Bmpr1b, Ubqln1, Akr1c14, Unc5b, Sycp2, Dbi, Celf6, 3110009E18Rik, Zscan21, Cplane1, Snrpd1, Purg, Esp31, Zfyve1, Trappc11, Stip1, Rwdd4a,
Rab7, H1f3, Fau, Chrnb1, Zfp981, Aldh18a1, Spink1, Zfp524, Ube2e2, Tex261, Selplg, Por, Fzd2, Fiz1, Chpf2, Cdc20b, Cd14, Ppp1r8, Gemin7, Arl4c, Ttc39c, Stard3nl, Tuba8, Tmbim7, Styxl1,
Rassf5, Mdh2, Cdc20, Gm36718, Clec2d, Utp14a, Slc22a19, Ppp2r3a, Nubpl, Cpe, Arhgap17, Aip, Tln2, Slc15a2, Pus7l, Ncald, Tnks2, Runx2, Nckap1, Erg, Rgs1, Ndfip1, Arrdc3, Zfp867, Noazfp,
Nudt3, Lrrc43, Klra22, Klra15, Eya2, Atp6v1g3, Ubd, Cdc45, Pdcd1, Ifi202b, Sema6d, Gtsf2, Frem1, Siglecf, Rdh9, Fabp4, Angpt2, Smr2l, Tlr13, Rpgrip1l, Ppia, Plaat3, Or51ab3, Nup188, Fto,
Dtx3l, Dolk, Dlk2, Ctc1, Cmas, Cdsn, Aldh1b1, Actl6a, Zfp988, Coa7, Or4a2, Ndel1, Or5d36, Gstcd, Cpb1, Or51f1d, Plec, Dppa1, Tspyl1, Tmem11, Shcbp1l, Sec22c, Fkbp9, Crlf2, Cmtr2,
Cfap44, Zfp119b, Nbr1, Cfap97d2, Brca1, Tbc1d15, Arih2, Zfp91, Lpxn, Grid2, 1110032F04Rik, Terb2, Slc16a11, Patl2, Obox2, Slc5a4a, Rims2, Ssxb14, Zfp609, Ythdf3, Tll1, Serpinb6e, Ppm1f, Pdp2, Or7a39,
Trim52, Tbp, Srf, Psmb1, Harbi1, Esp24, Echs1, Ctsll3, Tas2r125, Tesl1, Ywhaz, Tmed9, Chrna1, Baz2b, Zfp239, Mrtfb, Eif4a3, Fam151a, Xrcc5, Slc38a4, Txlng, Prl7a1, Or8b50, Naip5, Lamtor3,
Eloc, Commd6, Zfp959, Stk35, Ssxb8, Ssxb5, Sstr1, Smg9, Pebp1, Or6c201, Exoc3l2, Ddx11, Tvp23a, Dlec1, Oog1, Gm2042, Zfp983, Gm20172, Atp23, Pramel23, Hoxc12, Slc7a15, Sbno2, Plekhg1, Musk,
Amy1, Syt12, Sult1b1, Zfp541, Tmem256, Tex11, Terf2ip, Tcerg1, Tab2, Slc2a2, Sik3, Selenos, Prrc2a, Pramel50, Pramel37, Pigv, Pdhx, Or1x6, Nlgn2, Naip7, Mcemp1, Klra2, Kars1, H2bc7, H2ac7,
Dnajb5, Defb9, Cdyl, Cd302, Apip, Obox1, Has2, Bola3, Ap3m2, Or2c1, Naa30, Emc2, Vmn1r51, Or1o11, Tbc1d5, St8sia3, Rps24, Or2at1, Morn4, Herc3, Gask1b, Duoxa2, Apc, Zfp954, Zfp11,
Ubap1l, Serpina11, Mtif3, Mif, Jak1, Fyco1, Fgf13, C2cd5, Rfpl4b, Rbm12b2, Fancl, Oog4, Ndufb7, Gzme, Vmn1r214, Ttc9, Or5l14, Sntn, Rbfox2, Tspyl4, Tmco6, Slc29a1, Rufy3, Mmp27, Mesd,
Meis2, Gm10509, Fxr2, Spata31f1b, Ece1, Cyp2j13, Cspp1, Cops5, Cnr1, Arsb, Aig1, Ubn2, Tmem126a, Reg3d, Pcmt1, Hivep3, Gm45927, Gm14461, Fkbp14, Fhit, Dis3l2, Cox7b, Clk2, Usp17la, Hoxc13,
Eral1, Sult6b2, Fkbpl, Slc1a5, H3c8, Dnajc5b, Vwa3b, Gtf2b, Apbb1ip, Vps33a, Sugp2, Spire1, Slc52a2, Rimbp2, Proser1, Pkdcc, Pdzk1, Otc, Nhlrc3, Mtrr, Mettl6, Lysmd3, Kcmf1, Gss, Fbxl6,
Fastkd3, Eaf1, Art3, Armc6, Or6z3, Olfr100, Arf3, Stk3, Smtnl1, Slc16a2, Pcdhb19, Pbp2, Slc71a2, Mapk14, Magea10, Lmntd2, Kbtbd3, Golga7, Col6a3, Cd1d2, Cenatac, Akr1d1, Aasdhppt, Cfap276, Slc25a17,
Or5w22, Pxmp4, Or4c58, Tspan1, Zzz3, Duxf4, Brf2, Zkscan5, Mif4gd, Lmod1, Kcnc3, Hmox2, Hapln2, Drg1, Dppa2, Bet1l, Asb11, 2410137M14Rik, 2200002J24Rik, Serpinb6c, Hexim2, Psph, Ndufa2, Map1s, Lipt1,
Ldlrad3, Iqcf5, Ik, Ifi27l2b, Hddc2, Gstm4, Gsc, Gins3, Fam169b, Chil5, Cdkal1, Cct6a, Camk2a, Bod1, Arhgap31, Akap4, 5730409E04Rik, Or1e30, Marchf6, Zfp978, Zfp791, Or6b2b, Zfp692, Zfp605, Ush1g,
Tsen34, Trpm3, Serpinf1, Pop5, Otud5, Or2g7, Nr5a2, Mboat7, Immp1l, Gpr141, Gm17455, Epha7, Elp4, Dnaaf3, Bltp1, Mlxip, Ugt1a1, Ppa2, Dcaf12, Zup1, Tbk1, Prl8a9, Gm51598, Csn1s2b, Cops7a,
Adamts3, Zfp119a, Syt1, Qtman, Gm10267, Zfp62, Lsg1, Arhgap28, Klf1, Sema3a, Btn2a2, Zfp958, Zfp473, Vrk3, Tox4, Rab2b, Polr2d, Pcgf1, Nin, Mvd, Med24, Knl1, Hcrtr1
